freeze-thaw resistance: increased
Saccharomyces cerevisiae S288C, Saccharomyces Genome Database phenotype annotations

The level of resistance to one or more cycles of freezing and thawing.

Genes whose perturbation gives this phenotype (11):
- AQY1 (Aqy1p): null, homozygous diploid PMID:15583134; null, classical genetics, subtle increase in relative growth after an intermediate (six-day, 144 h) incubation at −20 ◦C PMID:40076774
- ATH1 (alpha,alpha-trehalase ATH1): null, classical genetics, wt cells show 79%, 77%, 41% and 18% survival relative to the null mutant after 72, 93, 116, and 138  PMID:8633854; null, classical genetics, statistically significant increase in relative growth after an intermediate (six-day, 144 h) incubat PMID:40076774
- CAR1 (arginase): null, classical genetics PMID:12514069; null, classical genetics, subtle increase in relative growth after an intermediate (six-day, 144 h) incubation at −20 ◦C PMID:40076774
- MAL62: overexpression, classical genetics PMID:33076920
- MSN2 (stress-responsive transcriptional activator MSN2): overexpression, homozygous diploid, increased freeze-thaw tolerance in industrial baker's yeast PMID:22451415
- POG1 (Pog1p): null, homozygous diploid PMID:23800735; null, classical genetics, subtle increase in relative growth after an intermediate (six-day, 144 h) incubation at −20 ◦C PMID:40076774
- PRO1 (glutamate 5-kinase): activation, classical genetics, increased viability relative to wt after freezing at -20 deg C for 1 day PMID:12513997; activation, heterozygous diploid, increased viability relative to wt after freezing at -20 deg C for 1 day PMID:12513997; activation, classical genetics, increased viability relative to wt, D154N and E149K after freezing at -20 deg C for 1 to 11 days PMID:17449694; 4 more
- PUT1 (proline dehydrogenase): null, classical genetics, 1.4 to 1.6-fold increase in cell viability relative to wt after freezing at -20 deg C for 3 days; si PMID:10689174; reduction of function, classical genetics, increased cell survival relative to wt after freezing at -20 deg C for 12-48 hours PMID:10689174; null, classical genetics PMID:16233323; 1 more
- SNF1 (AMP-activated serine/threonine-protein kinase catalytic subunit SNF1): overexpression, classical genetics, increased viability, leavening ability and relative fermentation ability PMID:33413411
- SNR84 (ncRNA): overexpression, classical genetics, increased freeze-thaw resistance in lean, low-sucrose, and high-sucrose dough PMID:25555226
- YCP4 (flavodoxin-like fold family protein): null, classical genetics, frozen at -20 deg C for 7 days, then thawed at 0 deg C for 4, improved growth relative to wt after a 7 day freeze-thaw cycle PMID:35124760; null, classical genetics, statistically significant increase in relative growth after an intermediate (six-day, 144 h) incubat PMID:40076774
